PMC3166463__F1
Homo sapiens, Harmonizome dataset PFOCR Pathway Figure Associations 2023

RIGI-like receptor pathway (Pathway Figure Optical Character Recognition, )

Study: PMC3166463
Link: https://pfocr.wikipathways.org/figures/PMC3166463__F1.html
Set type: pathway

Genes (7):
IRF3, IRF7, MAVS, TAB2, TANK, TRAF3, TRAF6
